Organism: Macaca mulatta
Source: Gene Ontology annotations
Aspect: cellular component
Evidence codes: IBA biological aspect of ancestor; IEA electronic annotation

Genes annotated directly (4):
- KCNQ3 (potassium voltage-gated channel subfamily Q member 3): is active in, IBA | located in, IEA
- ANK1 (ankyrin 1): is active in, IBA
- LRRC7 (leucine rich repeat containing 7): is active in, IBA
- NAV1 (neuron navigator 1): is active in, IBA

Genes annotated directly: located in, IEA (5):
TRIM46, SCN1A, ANK3, MAP1A, MAP2

Genes annotated directly: is active in, IEA (6):
CNTN2, DLG2, KCNA1, KCNA2, KCNA4, KCNAB2

GO term: axon initial segment
Portion of the axon proximal to the neuronal cell body, at the level of the axon hillock. The action potentials that propagate along the axon are generated at the level of this initial segment.
Identifier: GO:0043194
Synonyms: initial segment
Parent terms: is a cellular anatomical structure; part of main axon
